# stria medullaris

Organism: Mus musculus
Source: Alliance of Genome Resources curated wild-type expression
Aspect: anatomical structure

Genes expressed here (4):
- Calb2 (calbindin 2): (TS25, immunohistochemistry) PMID:11060242; (TS22, immunohistochemistry) PMID:11923006
- Nefm (neurofilament, medium polypeptide): (TS24, immunohistochemistry) PMID:28219675
- Neo1 (neogenin): (TS24, immunohistochemistry) PMID:23457482
- Rgmb (repulsive guidance molecule family member B): (TS24, immunohistochemistry) PMID:23457482

Identifier: EMAPA:36607
Parent terms: is a nerve fiber tract
